Organism: Homo sapiens
Source: Enrichr library lncHUB lncRNA Co-Expression
Set type: genes whose expression correlates most with the named gene across public RNA-seq samples
Resource: https://amp.pharm.mssm.edu/lnchub/

Genes (100):
ADAM20 AGO3 ALMS1 ANKAR ANKRD26 ANKRD36 ANKRD36B ANKRD61 ARID2 ARL17A ASH1L ATAD2B ATXN7 BAZ2B BDP1 BIRC6 BLTP1 BRWD1 BTBD18 C11orf65 CCDC7 CEP350 CPLANE1 DNAH14 EBLN2
ELOA3BP ELOA3DP ELOA3P GARIN6 GDAP2 GJA9 GPR52 HMBOX1 INO80D KIAA1328 KMT2C LRRC37A MBD5 MGA NBPF10 NBPF14 NBPF19 NBPF26 NOTCH2NLA NUTM2B OCLM OR1L6 OR2AE1 POU5F2 RBM15
RC3H1 SHPRH SLFNL1 SPATA31G1 SPDYE1 SPDYE16 SPDYE2 SPDYE21 SPDYE2B SPDYE5 SPDYE6 SUMO4 TAS2R19 TAS2R3 TAS2R30 TAS2R31 TET2 TNRC6B UBN2 USP17L11 USP17L12 USP17L13 USP17L15 USP17L17 USP17L2
USP17L20 USP17L21 USP17L24 USP17L25 USP17L27 USP17L29 USP17L30 USP17L7 VPS13B WDPCP ZBED6 ZBTB37 ZNF141 ZNF236 ZNF407 ZNF417 ZNF451 ZNF460 ZNF571 ZNF573 ZNF587B ZNF717 ZNF782 ZNF81 ZNF814

Gene list: LINC02809
